AGF154
Homo sapiens, Probes & Drugs

Targets (5):
- GART (phosphoribosylglycinamide formyltransferase, phosphoribosylglycinamide synthetase, phosphoribosylaminoimidazole synthetase): biochemical pActivity 8.04; cellular pActivity 8.59
- SLC46A1 (solute carrier family 46 member 1): cellular pActivity 8.19
- FOLR2 (folate receptor beta): cellular pActivity 8.09
- SLC19A1 (solute carrier family 19 member 1): cellular pActivity 6.72
- FOLR1 (folate receptor alpha): cellular pActivity 7.76
